# gdf11

Organism: Homo sapiens
Source: Harmonizome dataset GeneRIF Biological Term Annotations
Set type: biological term
Association: gene-biological term associations from literature-supported statements describing functions of genes
Measurement: association by literature curation

growth differentiation factor 11. The protein encoded by this gene is a member of the bone morphogenetic protein (BMP) family and the TGF-beta superfamily. This group of proteins is characterized by a polybasic proteolytic processing site which is cleaved to produce a mature protein containing seven conserved cysteine residues. The members of this family are regulators of cell growth and differentiation in both embryonic and adult tissues. Studies in mice and Xenopus suggest that this protein is involved in mesodermal formation and neurogenesis during embryonic development. [provided by RefSeq, Jul 2008] (NCBI Entrez Gene Database, 10220)

Genes (8):
- BMP2 (bone morphogenetic protein 2)
- BMP4 (bone morphogenetic protein 4)
- GDF11 (growth differentiation factor 11)
- PCSK5 (proprotein convertase subtilisin/kexin type 5)
- PPARG (peroxisome proliferator activated receptor gamma)
- TGFB1 (transforming growth factor beta 1)
- WFIKKN1 (WAP, follistatin/kazal, immunoglobulin, kunitz and netrin domain containing 1)
- WFIKKN2 (WAP, follistatin/kazal, immunoglobulin, kunitz and netrin domain containing 2)
